# LMX1B (LIM homeobox transcription factor 1 beta)

Organism: Homo sapiens
Source: ChEA3 tissue library, hematopoietic
Content: genes co-expressed with the factor in samples of this tissue

Co-expressed genes (300):
ACKR2, AKR1D1, GGT6, MOGAT3, MYH7B, P2RX5-TAX1BP3, DRAXIN, SLC51A, FFAR4, DENND2A, SLC28A2, HMCN2, CLCN2, CCDC27, GALR1, PLA2G4C, SYNPO2L, DNAH7, TAC4, NOTO, OR6C1, SSTR2, GTF2IRD2, CHST6, CYP4F8,
UPB1, MLPH, Z97634.3, RP1-278E11.3, ANKRD62, CTC-311G1.1, CTC-543D15.1, HAP1, SPATA17, PYGM, KCTD19, NPFFR1, TSPAN10, SLC29A4, RP11-234A1.1, USHBP1, ELOCP18, TFAP4, TRPV1, SLC1A6, MOBP, FBXO27, PDE4C, SULT2A1, RP11-231P20.2,
ADAM29, RIMS2, CHDH, CATSPERB, SVOP, AC006386.1, AC012005.1, HES2, HSPA4L, SLC25A42, SHE, PRSS27, AC073065.3, AC131263.1, CTRC, CCN3, MAS1, SIM2, TCF23, CHRNB4, TTC16, RERG, PRKN, GTF2IRD1, RPS3AP26,
C3orf70, SLC7A14, FER1L4, SLC60A2, FLJ42102, PRR27, SLC24A2, FUT2, SPIRE2, KIAA1671, CTD-2192J16.15, MYO15A, PLPP2, SAMD5, ARHGEF4, PSMD10P2, PLXNA3, XKR4, DENND2C, TRPV3, KSR2, PKD2L2, AGMAT, RINL, FBLIM1,
PCDHGA8, DACT3, KCNK3, PTK6, TMEM130, ZNF19, MAGEA10, RPL7P23, MAPT, EEF1A1P6, RSPH10B, GALNT16, RPL7P6, EEF1A1P11, RPS3AP5, ZNF774, TMEM134, CIBAR1P2, VSTM4, RPS3AP6, AGBL4, FITM2, ATP1B4, LDLRAD1, TNIP3,
RP11-382D8.5, CA6, HMGB1P39, RPL7P41, CYP3A43, RSPH10B2, AC016712.1, ZBTB8B, HSD17B2, RP11-820K3.3, ZNF843, PROSER3, RP11-290L7.5, SHH, KLB, BMPR1A, RP11-15G8.1, FBXW10, CFAP74, RAX2, CAMK2B, TACC2, AC136289.1, POLR3C, HOGA1,
RPL7P9, CCDC40, CA5A, ODAPH, ZNF382, OCEL1, KIR3DX1, TYRO3, HTR1D, DNAL1, C6orf132, WNT9B, LGI1, UQCRHL, RP5-961K14.2, SCIN, MPLKIP, TMC7, NMNAT1, ATP6V0D2, SH2D3A, DFFB, CDON, ZNF674, RP11-809N15.3,
ZNF793, RPLP0P2, EFCAB12, ZNF716, STRA6, RBM22P2, ZNF221, RP11-286N22.8, ARPIN, TSLIG3C, RBFOX3, TLCD2, FFAR2, ATCAY, LASP1NB, TIPE3, HAMP, ZNF713, YWHAQP5, SEPTIN4, CMB9-22P13.1, RP11-44F14.1, ADAMTS4, SLC16A10, CEACAM19,
ZNF969P, AL049794.1, IPO5P1, HCAR1, ONECUT3, ZRSR2, PPP1R13L, COL27A1, PROM2, ADGRF1, TINCR, RP11-175B9.3, MRPS17P1, AC074019.2, CCDC38, RP11-355O1.7, TRIM16L, RP11-100N21.1, SPATA21, RFTN2, NIPAL1, ADRA1A, PCDHB1, CX3CL1, PCDHA9,
EEF1A1P13, EEF1A1P19, NANOGP1, WBP2NL, GLB1L3, RC3H1, MED14P1, CCDC198, RP1-223H12.5, HERC2P8, ANKS4B, AC024560.3, PLA2G12AP2, C5AR2, ADCY2, AC010468.1, CFL1P7, PLA2R1, HFE, RP11-58E21.1, RPS11P7, RP1-34L19.1, RPL7P1, RP11-77H9.1, AC092933.4,
CT47B1, ZNF483, CCDC158, RPS6P20, PTGR2, ZNF527, LRRC74BNL, ANKS1B, HERC2P5, SPATA6L, SGPP2, ABCA8, OLAH, FRG2, A1BG, KLK11, PSPN, VENTXP4, PGBD5, CD209, RP1-321E8.4, GIN1, CTD-2245F17.3, AC073465.2, CATSPERG,
SMG7, OTUD7B, ATP1A2, DSG3, RP13-347D8.7, CPT1C, ARHGEF15, CCL16, POPDC1, MYCBPAP, HDIP1, MARVELD3, STAC2, ZNF626, RPL15P3, RP11-492M23.2, TRMT10B, RP11-613M5.2, MLH3, C2orf92, PCDHA5, DNAJC22, RP13-198D9.4, NOTCH4, AC079250.1
